lacrimoauriculodentodigital syndrome 2
Mus musculus, Alliance of Genome Resources disease annotations

A LADD syndrome that has material basis in heterozygous mutation in the tyrosine kinase domain of the FGFR3 gene on chromosome 4p16 and that is mainly affecting lacrimal glands and ducts, salivary glands and ducts, ears, teeth, and distal limb segments.

Identifier: DOID:0081371
Synonyms: Lacrimo-auriculo-dento-digital syndrome 2; LADD2; LADD Syndrome 2
Parent terms: is a autosomal dominant disease; is a LADD syndrome
Evidence codes: IEA electronic annotation

Associated genes (1):
- Fgfr3 (fibroblast growth factor receptor 3): implicated via orthology, IEA based on FGFR3 (Hsa)
